Phenotype: abnormal excitatory postsynaptic potential
Species: Mus musculus
Database: Mouse Genome Informatics, Mammalian Phenotype annotations of single-gene genotypes
Description: defect in the potential detected in postsynaptic cells when an excitatory impulse arrives at the synapse causing depolarization
Identifier: MP:0002912
Synonyms: abnormal EPSP; abnormal excitatory post-synaptic potential
Parent terms: is a abnormal CNS synaptic transmission

Genes whose perturbation gives this phenotype (103):
- Grm5 (glutamate receptor, metabotropic 5): Grm5<tm1Rod>/Grm5<tm1Rod> PMID:9185557
- Rps23rg1 (ribosomal protein S23, retrogene 1): Rps23rg1<em1Ywuz>/Rps23rg1<em1Ywuz> PMID:30292394
- Grm2 (glutamate receptor, metabotropic 2): Grm2<tm1Nak>/Grm2<tm1Nak> PMID:8662555
- Jade2 (jade family PHD finger 2): Jade2<em1Cya>/Jade2<em1Cya> PMID:36008159
- Egr3 (early growth response 3): Egr3<tm1Jmi>/Egr3<tm1Jmi> PMID:11978828
- Atxn1 (ataxin 1): Atxn1<tm1Hzo>/Atxn1<+> PMID:12086639
- Oprm1 (opioid receptor, mu 1): Oprm1<tm1Loh>/Oprm1<tm1Loh> PMID:10727705
- Mbnl2 (muscleblind like splicing factor 2): Mbnl2<tm1.1Sws>/Mbnl2<tm1.1Sws> PMID:22884328
- Runx3 (runt related transcription factor 3): Runx3<tm1Yg>/Runx3<tm1Yg> PMID:12093746
- Tnik (TRAF2 and NCK interacting kinase): Tnik<tm1Grnt>/Tnik<tm1Grnt> PMID:23035106
- Clcn3 (chloride channel, voltage-sensitive 3): Clcn3<tm1Lamb>/Clcn3<tm1Lamb> PMID:17046694
- Arhgef9 (CDC42 guanine nucleotide exchange factor 9): Arhgef9<tm1.1Betz>/Y PMID:17690689
- Aff2 (AF4/FMR2 family, member 2): Aff2<tm1Dln>/Y PMID:11923441
- Wasf1 (WASP family, member 1): Wasf1<tm1Jsco>/Wasf1<tm1Jsco> PMID:17215396; Wasf1<tm2Jsco>/Wasf1<tm2Jsco> PMID:17215396
- Cd247 (CD247 antigen): Cd247<tm1Lov>/Cd247<tm1Lov> PMID:11118151
- Plppr4 (phospholipid phosphatase related 4): Plppr4<tm1Roni>/Plppr4<tm1Roni> PMID:19766573; Plppr4<tm1Roni>/Plppr4<+> PMID:19766573
- Syn2 (synapsin II): Syn2<tm1Pggd>/Syn2<tm1Pggd> PMID:24009558
- Ophn1 (oligophrenin 1): Ophn1<tm1Bill>/Y PMID:17728457
- Srcin1 (SRC kinase signaling inhibitor 1): Srcin1<tm1Fdc>/Srcin1<tm1Fdc> PMID:24453341
- Ptma (prothymosin alpha): Ptma<tm1.1Got>/Ptma<+> PMID:28122138
- Caln1 (calneuron 1): Caln1<em1Mrkr>/Caln1<em1Mrkr> PMID:37355986
- Bdnf (brain derived neurotrophic factor): Bdnf<tm1Tbn>/Bdnf<tm1Tbn> PMID:7568031; Bdnf<tm1Tbn>/Bdnf<+> PMID:7568031
- Fyn (Fyn proto-oncogene, Src family tyrosine kinase): Fyn<tm1Yik>/Fyn<tm1Yik> PMID:9381182
- Cd47 (CD47 antigen (Rh-related antigen, integrin-associated signal transducer)): Cd47<tm1Fpl>/Cd47<tm1Fpl> PMID:10541465
- Esr2 (estrogen receptor 2 (beta)): Esr2<tm1Unc>/Esr2<tm1Unc> PMID:16054246
- Trib2 (tribbles pseudokinase 2): Trib2<Tg(Thy1-Trh/APP*)2.1Ingm>/Trib2<Tg(Thy1-Trh/APP*)2.1Ingm> PMID:21900558
- Efna3 (ephrin A3): Efna3<tm1.1Ebp>/Efna3<tm1.1Ebp> PMID:19734893
- Gprasp2 (G protein-coupled receptor associated sorting protein 2): Gprasp2<tm1.1Jpe>/Y PMID:30926797
- Ythdf1 (YTH N6-methyladenosine RNA binding protein 1): Ythdf1<em1Chhe>/Ythdf1<em1Chhe> PMID:30401835
- Rock2 (Rho-associated coiled-coil containing protein kinase 2): Rock2<tm1Zpj>/Rock2<tm1Zpj> PMID:18718479
- Rasgrf1 (RAS protein-specific guanine nucleotide-releasing factor 1): Rasgrf1<tm1Kln>/Rasgrf1<tm1Kln> PMID:9384379
- Gdi1 (GDP dissociation inhibitor 1): Gdi1<tm1Toni>/Y PMID:12354782; Gdi1<tm1Toni>/Y PMID:18829665
- Trap1 (TNF receptor-associated protein 1): Trap1<em1Iimcb>/Trap1<em1Iimcb> PMID:39333440; Trap1<em1Iimcb>/Trap1<+> PMID:39333440
- Rbfox3 (RNA binding protein, fox-1 homolog (C. elegans) 3): Rbfox3<tm1a(EUCOMM)Hmgu>/Rbfox3<tm1a(EUCOMM)Hmgu> PMID:26619789
- Chst10 (carbohydrate sulfotransferase 10): Chst10<tm1Msch>/Chst10<tm1Msch> PMID:12213450
- Nrgn (neurogranin): Nrgn<tm1Sut>/Nrgn<tm1Sut> PMID:12097504
- Grn (granulin): Grn<tm1Blrl>/Grn<tm1Blrl> PMID:22062772
- Mirc19: Mirc19<tm1.2Arte>/Mirc19<tm1.2Arte> PMID:23658634
- Snap91 (synaptosomal-associated protein 91): Snap91<tm1.1Tmar>/Snap91<tm1.1Tmar> PMID:26412491
- Rims1 (regulating synaptic membrane exocytosis 1): Rims1<tm1Sud>/Rims1<tm1Sud> PMID:11797009
- Gria4 (glutamate receptor, ionotropic, AMPA4 (alpha 4)): Gria4<tm1.1Mony>/Gria4<tm1.1Mony> PMID:17296559
- Kcnn2 (potassium intermediate/small conductance calcium-activated channel, subfamily N, member 2): Kcnn2<tm2Jpad>/Kcnn2<+> PMID:16467533
- Rps6ka3 (ribosomal protein S6 kinase A3): Rps6ka3<tm1.1Kry>/Rps6ka3<tm1.1Kry> PMID:23742761
- Clstn1 (calsyntenin 1): Clstn1<tm1.1Uge>/Clstn1<tm1.1Uge> PMID:24966372
- Tspan6 (tetraspanin 6): Tspan6<tm2Vlcg>/Tspan6<tm2Vlcg> PMID:28207852
- Gad1 (glutamate decarboxylase 1): Gad1<tm1(Gria2)Mony>/Gad1<tm1(Gria2)Mony> PMID:11248119
- Serpine2 (serine (or cysteine) peptidase inhibitor, clade E, member 2): Serpine2<tm1Dmn>/Serpine2<tm1Dmn> PMID:9169529
- Chrm1 (cholinergic receptor, muscarinic 1, CNS): Chrm1<tm1Stl>/Chrm1<tm1Stl> PMID:16290192
- Cacna1b (calcium channel, voltage-dependent, N type, alpha 1B subunit): Cacna1b<tm1Ttan>/Cacna1b<tm1Ttan> PMID:12962913; Cacna1b<tm1Hssh>/Cacna1b<tm1Hssh> PMID:16939638
- Gjd2 (gap junction protein, delta 2): Gjd2<tm1Mony>/Gjd2<tm1Mony> PMID:11516404
- Cdh2 (cadherin 2): Cdh2<tm1.1Ayki>/Cdh2<tm1.1Ayki> PMID:33494786
- Ntrk2 (neurotrophic tyrosine kinase, receptor, type 2): Ntrk2<tm1Mini>/Ntrk2<tm1Mini> PMID:12367511
- Syn1 (synapsin I): Syn1<tm1Pggd>/Syn1<tm1Pggd> PMID:7568108
- Vamp2 (vesicle-associated membrane protein 2): Vamp2<tm1Sud>/Vamp2<+> PMID:26412491
- Nsun5 (NOL1/NOP2/Sun domain family, member 5): Nsun5<em1Lgch>/Nsun5<em1Lgch> PMID:30485550
- Shank3 (SH3 and multiple ankyrin repeat domains 3): Shank3<tm1.2Bux>/Shank3<+> PMID:21167025; Shank3<tm1d(KOMP)Mbp>/Shank3<tm1d(KOMP)Mbp> PMID:25852484; Shank3<tm1Cmpl>/Shank3<tm1Cmpl> PMID:26134648
- Cdk5r1 (cyclin dependent kinase 5, regulatory subunit 1): Cdk5r1<tm2.1Lht>/Cdk5r1<tm2.1Lht> PMID:24725413
- Nlgn3 (neuroligin 3): Nlgn3<tm3.1Sud>/Nlgn3<tm3.1Sud> PMID:21642956
- Nsmf (NMDA receptor synaptonuclear signaling and neuronal migration factor): Nsmf<tm1.2Mrkr>/Nsmf<tm1.2Mrkr> PMID:26977770
- Stxbp5 (syntaxin binding protein 5 (tomosyn)): Stxbp5<tm1Ytk>/Stxbp5<tm1Ytk> PMID:18936251
- Sst (somatostatin): Sst<tm1Low>/Sst<tm1Low> PMID:16706848
- Chrna3 (cholinergic receptor, nicotinic, alpha polypeptide 3): Chrna3<tm1.1Hwrt>/Chrna3<tm1.1Hwrt> PMID:20128845
- Grin2b (glutamate receptor, ionotropic, NMDA2B (epsilon 2)): Grin2b<tm2Mim>/Grin2b<tm2Mim> PMID:9768843
- Pak2 (p21 (RAC1) activated kinase 2): Pak2<Gt(OST104058)Lex>/Pak2<+> PMID:30134165
- Galr1 (galanin receptor 1): Galr1<tm1Tpi>/Galr1<tm1Tpi> PMID:23387435
- Tamalin (trafficking regulator and scaffold protein tamalin): Tamalin<tm1.1Tes>/Tamalin<tm1.1Tes> PMID:22396401
- Cpne6 (copine VI): Cpne6<tm1.1Rueg>/Cpne6<tm1.1Rueg> PMID:27194588
- Lrrtm4 (leucine rich repeat transmembrane neuronal 4): Lrrtm4<tm1Amcr>/Lrrtm4<tm1Amcr> PMID:23911104
- Rarb (retinoic acid receptor, beta): Rarb<tm1Vgi>/Rarb<tm1Vgi> PMID:9883728
- Stx1a (syntaxin 1A (brain)): Stx1a<tm1Tfuj>/Stx1a<tm1Tfuj> PMID:16723534
- Kctd13 (potassium channel tetramerisation domain containing 13): Kctd13<tm1.1(KOMP)Vlcg>/Kctd13<+> PMID:29088697; Kctd13<tm1.1(KOMP)Vlcg>/Kctd13<tm1.1(KOMP)Vlcg> PMID:29088697
- Spred1 (sprouty protein with EVH-1 domain 1, related sequence): Spred1<tm1Hiin>/Spred1<tm1Hiin> PMID:19118178
- Sctr (secretin receptor): Sctr<tm1Brd>/Sctr<tm1Brd> PMID:17008357
- Camk2a (calcium/calmodulin-dependent protein kinase II alpha): Camk2a<tm3Sva>/Camk2a<tm3Sva> PMID:17660813
- Gfap (glial fibrillary acidic protein): Gfap<tm1Ito>/Gfap<tm1Ito> PMID:8785056
- Slitrk2 (SLIT and NTRK-like family, member 2): Slitrk2<tm1.1Jaru>/Slitrk2<tm1.1Jaru> PMID:35789858
- Clstn3 (calsyntenin 3): Clstn3<tm1.1Amcr>/Clstn3<tm1.1Amcr> PMID:24094106
- Shank2 (SH3 and multiple ankyrin repeat domains 2): Shank2<tm1.1Tmb>/Shank2<tm1.1Tmb> PMID:22699619; Shank2<tm1.1Tmb>/Shank2<+> PMID:22699619
- Adcy3 (adenylate cyclase 3): Adcy3<tm1Drs>/Adcy3<tm1Drs> PMID:26868444
- Shc1 (src homology 2 domain-containing transforming protein C1): Shc1<tm4Paw>/Shc1<tm4Paw> PMID:17626887; Shc1<tm7Paw>/Shc1<tm7Paw> PMID:17626887
- Dipk1c (divergent protein kinase domain 1C): Dipk1c<em1Yxy>/Dipk1c<em1Yxy> PMID:35858575
- Galr2 (galanin receptor 2): Galr2<Gt(OST105469)Lex>/Galr2<Gt(OST105469)Lex> PMID:23387435
- Slc7a10 (solute carrier family 7 (cationic amino acid transporter, y+ system), member 10): Slc7a10<tm1Dgen>/Slc7a10<tm1Dgen> PMID:16026768
- Asic1 (acid-sensing ion channel 1): Asic1<tm1Wsh>/Asic1<tm1Wsh> PMID:11988176
- Grik2 (glutamate receptor, ionotropic, kainate 2 (beta 2)): Grik2<tm1Bvis>/Grik2<tm1Bvis> PMID:11182093
- Dlgap3 (DLG associated protein 3): Dlgap3<tm1Gfng>/Dlgap3<tm1Gfng> PMID:17713528
- Adcy1 (adenylate cyclase 1): Adcy1<tm1Drs>/Adcy1<tm1Drs> PMID:7816821
- Ptger2 (prostaglandin E receptor 2 (subtype EP2)): Ptger2<tm1Brey>/Ptger2<tm1Brey> PMID:19012750
- Akap5 (A kinase anchor protein 5): Akap5<tm1Mdaq>/Akap5<tm1Mdaq> PMID:23100425
- Cnr1 (cannabinoid receptor 1): Cnr1<tm1Ojm>/Cnr1<tm1Ojm> PMID:12060781
- Slc17a7 (solute carrier family 17 (sodium-dependent inorganic phosphate cotransporter), member 7): Slc17a7<tm1Edw>/Slc17a7<tm1Edw> PMID:15118123; Slc17a7<tm1Lex>/Slc17a7<+> PMID:19574394
- Slc9a9 (solute carrier family 9 (sodium/hydrogen exchanger), member 9): Slc9a9<tm2d(KOMP)Wtsi>/Slc9a9<tm2d(KOMP)Wtsi> PMID:29362376
- Sez6 (seizure related gene 6): Sez6<tm1.1Sest>/Sez6<tm1.1Sest> PMID:18031681
- Cacna1a (calcium channel, voltage-dependent, P/Q type, alpha 1A subunit): Cacna1a<tm1Hssh>/Cacna1a<tm1Hssh> PMID:10611370
- Elfn2 (leucine rich repeat and fibronectin type III, extracellular 2): Elfn2<tm1(KOMP)Vlcg>/Elfn2<tm1(KOMP)Vlcg> PMID:31485013
- Mecp2 (methyl CpG binding protein 2): Mecp2<tm1.1Irsf>/Y PMID:25634563
- Gria2 (glutamate receptor, ionotropic, AMPA2 (alpha 2)): Gria2<tm2Rsp>/Gria2<tm2Rsp> PMID:10195181
- Nhlrc1 (NHL repeat containing 1): Nhlrc1<tm1(KOMP)Vlcg>/Nhlrc1<tm1(KOMP)Vlcg> PMID:21882344
- Klk8 (kallikrein related-peptidase 8): Klk8<tm1Lth>/Klk8<tm1Lth> PMID:11549709
- Mapk9 (mitogen-activated protein kinase 9): Mapk9<tm1Mka>/Mapk9<tm1Mka> PMID:15816869
- Dlg2 (discs large MAGUK scaffold protein 2): Dlg2<tm1Dsb>/Dlg2<tm1Dsb> PMID:12890763
- Adora1 (adenosine A1 receptor): Adora1<tm1Bbf>/Adora1<tm1Bbf> PMID:11470917
- Syngap1 (synaptic Ras GTPase activating protein 1 homolog (rat)): Syngap1<tm1Rlh>/Syngap1<+> PMID:23141534
